# inflammatory bowel disease 28

Organism: Rattus norvegicus
Source: Alliance of Genome Resources disease annotations
Evidence codes: IEA electronic annotation

An inflammatory bowel disease characterized by autosomal recessive inheritance that has material basis in homozygous or compound heterozygous mutation in the IL10RA gene on chromosome 11q23.

Associated genes (1):
- Il10ra (interleukin 10 receptor subunit alpha): implicated via orthology, IEA based on IL10RA (Hsa)

Identifier: DOID:0110899
Synonyms: autosomal recessive inflammatory bowel disease 28; early onset autosomal recessive inflammatory bowel disease 28; IBD28
Parent terms: is a inflammatory bowel disease; is a autosomal recessive disease
